Manic
Homo sapiens, DisGeNET, all sources

UMLS: C0338831
Class: Mental or Behavioral Dysfunction

Score 0.3 or more (81):
- BDNF (brain derived neurotrophic factor)
- SLC6A4 (solute carrier family 6 member 4)
- GSK3B (glycogen synthase kinase 3 beta)
- AKR1C4 (aldo-keto reductase family 1 member C4)
- COMT (catechol-O-methyltransferase)
- NR3C1 (nuclear receptor subfamily 3 group C member 1)
- SHANK3 (SH3 and multiple ankyrin repeat domains 3)
- GRK3 (G protein-coupled receptor kinase 3)
- CCK (cholecystokinin)
- NCAN (neurocan)
- GRIK2 (glutamate ionotropic receptor kainate type subunit 2)
- HSPA4 (heat shock protein family A (Hsp70) member 4)
- ME2 (malic enzyme 2)
- MMP9 (matrix metallopeptidase 9)
- ABCB1 (ATP binding cassette subfamily B member 1)
- PREP (prolyl endopeptidase)
- SRD5A1 (steroid 5 alpha-reductase 1)
- SHANK2 (SH3 and multiple ankyrin repeat domains 2)
- STAB1 (stabilin 1)
- ADCY2 (adenylate cyclase 2)
- ADD3 (adducin 3)
- ANK3 (ankyrin 3)
- CACNA1C (calcium voltage-gated channel subunit alpha1 C)
- CACNA1D (calcium voltage-gated channel subunit alpha1 D)
- CD47 (CD47 molecule)
- DNAH8 (dynein axonemal heavy chain 8)
- DRD1 (dopamine receptor D1)
- DRD5 (dopamine receptor D5)
- GAD1 (glutamate decarboxylase 1)
- GAD2 (glutamate decarboxylase 2)
- GRIN2A (glutamate ionotropic receptor NMDA type subunit 2A)
- GSK3A (glycogen synthase kinase 3 alpha)
- HTR2A (5-hydroxytryptamine receptor 2A)
- INS (insulin)
- ITIH1 (inter-alpha-trypsin inhibitor heavy chain 1)
- MTHFR (methylenetetrahydrofolate reductase)
- NDUFV2 (NADH:ubiquinone oxidoreductase core subunit V2)
- NTRK1 (neurotrophic receptor tyrosine kinase 1)
- NTRK2 (neurotrophic receptor tyrosine kinase 2)
- PC (pyruvate carboxylase)
- PDE4B (phosphodiesterase 4B)
- SERPINA1 (serpin family A member 1)
- POMC (proopiomelanocortin)
- POU3F2 (POU class 3 homeobox 2)
- RELN (reelin)
- PVALB (parvalbumin)
- RPS6KA2 (ribosomal protein S6 kinase A2)
- S100B (S100 calcium binding protein B)
- SCN2A (sodium voltage-gated channel alpha subunit 2)
- CCL2 (C-C motif chemokine ligand 2)
- SLC5A3 (solute carrier family 5 member 3)
- SNAP25 (synaptosome associated protein 25)
- SP4 (Sp4 transcription factor)
- SRPK2 (SRSF protein kinase 2)
- STK4 (serine/threonine kinase 4)
- TAC1 (tachykinin precursor 1)
- TACR1 (tachykinin receptor 1)
- TRPC3 (transient receptor potential cation channel subfamily C member 3)
- TRPM2 (transient receptor potential cation channel subfamily M member 2)
- TSHB (thyroid stimulating hormone subunit beta)
- BHLHE40 (basic helix-loop-helix family member e40)
- FADS2 (fatty acid desaturase 2)
- ZNF592 (zinc finger protein 592)
- TRANK1 (tetratricopeptide repeat and ankyrin repeat containing 1)
- HDAC5 (histone deacetylase 5)
- CPLX2 (complexin 2)
- CPLX1 (complexin 1)
- NTNG1 (netrin G1)
- RIMS1 (regulating synaptic membrane exocytosis 1)
- SSBP2 (single stranded DNA binding protein 2)
- TENM4 (teneurin transmembrane protein 4)
- PLEKHO1 (pleckstrin homology domain containing O1)
- MRPS33 (mitochondrial ribosomal protein S33)
- ZCCHC2 (zinc finger CCHC-type containing 2)
- PACS1 (phosphofurin acidic cluster sorting protein 1)
- FSTL5 (follistatin like 5)
- STARD9 (StAR related lipid transfer domain containing 9)
- LMAN2L (lectin, mannose binding 2 like)
- NTNG2 (netrin G2)
- DIXDC1 (DIX domain containing 1)
- THSD7A (thrombospondin type 1 domain containing 7A)

Score 0.1 to 0.3 (1):
- SLC25A13 (solute carrier family 25 member 13)

Score below 0.1, mostly text-mined (84):
- SLC6A3 (solute carrier family 6 member 3)
- DLX4 (distal-less homeobox 4)
- EIF4EBP1 (eukaryotic translation initiation factor 4E binding protein 1)
- IL6 (interleukin 6)
- JAG1 (jagged canonical Notch ligand 1)
- CRP (C-reactive protein)
- GATA3 (GATA binding protein 3)
- GRIA1 (glutamate ionotropic receptor AMPA type subunit 1)
- NRG1 (neuregulin 1)
- HSD3B2 (hydroxy-delta-5-steroid dehydrogenase, 3 beta- and steroid delta-isomerase 2)
- NOS1 (nitric oxide synthase 1)
- NOS2 (nitric oxide synthase 2)
- TNF (tumor necrosis factor)
- DISC1 (DISC1 scaffold protein)
- ACHE (acetylcholinesterase (Yt blood group))
- ADRB2 (adrenoceptor beta 2)
- AGRP (agouti related neuropeptide)
- BMAL1 (basic helix-loop-helix ARNT like 1)
- BPI (bactericidal permeability increasing protein)
- CALCA (calcitonin related polypeptide alpha)
- CD28 (CD28 molecule)
- CDS1 (CDP-diacylglycerol synthase 1)
- CEACAM5 (CEA cell adhesion molecule 5)
- CYP2D6 (cytochrome P450 family 2 subfamily D member 6 (gene/pseudogene))
- CYP19A1 (cytochrome P450 family 19 subfamily A member 1)
- EGF (epidermal growth factor)
- FGF9 (fibroblast growth factor 9)
- MTOR (mechanistic target of rapamycin kinase)
- GDNF (glial cell derived neurotrophic factor)
- GRM2 (glutamate metabotropic receptor 2)
- H1-0 (H1.0 linker histone)
- HINT1 (histidine triad nucleotide binding protein 1)
- IFNG (interferon gamma)
- IGF1 (insulin like growth factor 1)
- IGFBP2 (insulin like growth factor binding protein 2)
- IGFBP3 (insulin like growth factor binding protein 3)
- IL1RN (interleukin 1 receptor antagonist)
- MAFD2 (major affective disorder 2)
- MAOA (monoamine oxidase A)
- SMCP (sperm mitochondria associated cysteine rich protein)
- MMP2 (matrix metallopeptidase 2)
- NFIX (nuclear factor I X)
- NGF (nerve growth factor)
- NOTCH1 (notch receptor 1)
- P2RX7 (purinergic receptor P2X 7)
- PIK3CA (phosphatidylinositol-4,5-bisphosphate 3-kinase catalytic subunit alpha)
- PIK3CB (phosphatidylinositol-4,5-bisphosphate 3-kinase catalytic subunit beta)
- PIK3CD (phosphatidylinositol-4,5-bisphosphate 3-kinase catalytic subunit delta)
- PIK3CG (phosphatidylinositol-4,5-bisphosphate 3-kinase catalytic subunit gamma)
- PON1 (paraoxonase 1)
- PRKCA (protein kinase C alpha)
- PRKCB (protein kinase C beta)
- S100A10 (S100 calcium binding protein A10)
- SULT2A1 (sulfotransferase family 2A member 1)
- TERT (telomerase reverse transcriptase)
- TLR2 (toll like receptor 2)
- TLR4 (toll like receptor 4)
- TP53 (tumor protein p53)
- FXR1 (FMR1 autosomal homolog 1)
- BAS (Beta-adrenergic stimulation, response to)
- KMO (kynurenine 3-monooxygenase)
- PER3 (period circadian regulator 3)
- PER2 (period circadian regulator 2)
- TIMELESS (timeless circadian regulator)
- KL (klotho)
- NR1D1 (nuclear receptor subfamily 1 group D member 1)
- CLOCK (clock circadian regulator)
- NR1H4 (nuclear receptor subfamily 1 group H member 4)
- CAMKK2 (calcium/calmodulin dependent protein kinase kinase 2)
- TBC1D9 (TBC1 domain family member 9)
- SIRT1 (sirtuin 1)
- CD2AP (CD2 associated protein)
- FGF21 (fibroblast growth factor 21)
- BFAR (bifunctional apoptosis regulator)
- MOCOS (molybdenum cofactor sulfurase)
- ATF7IP (activating transcription factor 7 interacting protein)
- ZC4H2 (zinc finger C4H2-type containing)
- BICC1 (BicC family RNA binding protein 1)
- PARP9 (poly(ADP-ribose) polymerase family member 9)
- DTNBP1 (dystrobrevin binding protein 1)
- PRRT2 (proline rich transmembrane protein 2)
- ANKK1 (ankyrin repeat and kinase domain containing 1)
- DAOA (D-amino acid oxidase activator)
- C20orf181 (chromosome 20 putative open reading frame 181)
